postsynapse organization
Homo sapiens, SynGO expert annotations, shown on human orthologs

Identifier: GO:0099173
Parent terms: under synapse organization
Child terms with annotated genes: regulation of postsynapse organization (55); postsynaptic specialization organization (4)

Genes annotated directly (20):
- LAMA5 (laminin subunit alpha 5): (Intact tissue, Cultured neurons, Genetic transformation, Electron Microscopy, Confocal, Whole-cell patch clamp) PMID 29091766
- NRP1 (neuropilin 1): (Cultured neurons, Over-expression, Confocal) PMID 16540575
- HIP1R (huntingtin interacting protein 1 related): (Cultured neurons, RNAi / shRNA, Over-expression, Confocal, Whole-cell patch clamp) PMID 28663723
- WASF2 (WASP family member 2): (Cultured neurons, Over-expression, Confocal) PMID 15673667
- CNKSR2 (connector enhancer of kinase suppressor of Ras 2): (Cultured neurons, RNAi / shRNA, Over-expression, Confocal) PMID 24656827
- DVL1 (dishevelled segment polarity protein 1): (Intact tissue, Cultured neurons, Genetic transformation, Over-expression, Confocal, Microscopy, Whole-cell patch clamp) PMID 21670302
- IQSEC3 (IQ motif and Sec7 domain ArfGEF 3): (Cultured neurons, Non-neuronal tissue, RNAi / shRNA, Over-expression, Antibody, Confocal, IP + WB/MSMS, Y2H) PMID 27002143
- WASL (WASP like actin nucleation promoting factor): (Cultured neurons, RNAi / shRNA, Over-expression, Antagonist / agonist, Wide-field fluorescence) PMID 18430734
- STK38L (serine/threonine kinase 38 like): (Intact tissue, Cultured neurons, RNAi / shRNA, Over-expression, Confocal) PMID 22445341
- SPTBN2 (spectrin beta, non-erythrocytic 2): (Intact tissue, Cultured neurons, Genetic transformation, RNAi / shRNA, Electron Microscopy, Confocal, Wide-field fluorescence) PMID 22090485
- ITGA3 (integrin subunit alpha 3): (Intact tissue, Genetic transformation, Confocal) PMID 29091766
- FZD9 (frizzled class receptor 9): (Cultured neurons, RNAi / shRNA, Over-expression, Confocal) PMID 27402827
- ACTR3 (actin related protein 3): (Cultured neurons, RNAi / shRNA, Wide-field fluorescence) PMID 18430734
- CD44 (CD44 molecule (IN blood group)): (Cultured neurons, RNAi / shRNA, Antibody, Confocal, FRET) PMID 27798233
- ABI2 (abl interactor 2): (Cultured neurons, Genetic transformation, Antibody, Confocal) PMID 15572692
- ADAM10 (ADAM metallopeptidase domain 10): (Cultured neurons, Antagonist / agonist, Confocal) PMID 21123580
- STK38 (serine/threonine kinase 38): (Intact tissue, Cultured neurons, RNAi / shRNA, Over-expression, Confocal) PMID 22445341
- DLG5 (discs large MAGUK scaffold protein 5): (Intact tissue, Genetic transformation, Confocal, Microscopy) PMID 25232112
- ARHGAP39 (Rho GTPase activating protein 39): (Cultured neurons, Over-expression, Confocal) PMID 24656827
- SEPTIN7 (septin 7): (Cultured neurons, RNAi / shRNA, Over-expression, Confocal) PMID 17935993

Further genes annotated to more specific terms (55):
MYO9A ITSN1 HSPA8 WNT7A RAPGEF4 INSYN1 CHMP2B SEMA3F RPS6KA5 LRFN2 CDC42 GRID1 ARHGAP22 MINK1 BAIAP2 PAFAH1B1 GHRL TAOK2 PSEN2 VHL GHSR SHANK3 RBMX TIAM1 DGKB
AKT1 NF1 ARF4 PTPRF WNT5A PAK3 PSEN1 TSC2 DACT1 ABHD17A ASAP1 AFDN PLPPR4 NRCAM HNRNPK ROR2 CDKL5 ABHD17C NRP2 IL1RAPL1 TANC1 DISC1 MARK2 ABHD17B CHMP4B
RHEB HNRNPM SHANK2 EPHA7 NCAN
